# single-stranded DNA 3'-5' DNA exonuclease activity

Organism: Caenorhabditis elegans
Source: Gene Ontology annotations
Aspect: molecular function
Evidence codes: IBA biological aspect of ancestor

Catalysis of the sequential cleavage of mononucleotides from a free 3' terminus of a single-stranded DNA molecule.

Genes annotated directly: enables, IBA (5):
mut-7, pole-1, polg-1, Y57A10A.13, ZK1098.3

Identifier: GO:0008310
Synonyms: single-stranded DNA 3'-5' exodeoxyribonuclease activity
Parent terms: is a 3'-5'-DNA exonuclease activity; is a single-stranded DNA exodeoxyribonuclease activity
